response to muscle activity involved in regulation of muscle adaptation (GO:0014873)
Homo sapiens, miEAA, GO Annotations indirect mature

microRNAs (1):
hsa-miR-26b-5p
